Glycine degradation
Homo sapiens, Harmonizome dataset Reactome Pathways 2024

Link: https://reactome.org/PathwayBrowser/#/R-HSA-6783984
Set type: pathway
Association: protein-pathway associations from curated pathways
Measurement: association by literature curation

Genes (7):
- AMT (aminomethyltransferase)
- DLD (dihydrolipoamide dehydrogenase)
- DLST (dihydrolipoamide S-succinyltransferase)
- GCSH (glycine cleavage system protein H)
- GLDC (glycine decarboxylase)
- KGD4 (alpha-ketoglutarate dehydrogenase subunit 4)
- OGDH (oxoglutarate dehydrogenase)
